MP_ABNORMAL_SPLEEN_PHYSIOLOGY
Mus musculus, MSigDB 2026.2.Mm, Mammalian Phenotype Ontology

any functional anomaly of the organ that filters blood and stores red corpuscles and platelets

Exact source: MP:0008737

Members (70):
- Abl1 (Abl proto-oncogene 1, non-receptor tyrosine kinase)
- Akap13 (A kinase anchor protein 13)
- Apex2 (apurinic/apyrimidinic endonuclease 2)
- Bcl2 (B cell leukemia/lymphoma 2)
- Bcl2l11 (BCL2 like 11)
- Bmi1 (Bmi1 proto-oncogene, polycomb ring finger)
- Braf (B-Raf proto-oncogene, serine/threonine kinase)
- Casp9 (caspase 9)
- Cbx2 (chromobox 2)
- Ccne1 (cyclin E1)
- Ccr2 (C-C motif chemokine receptor 2)
- Ccr4 (C-C motif chemokine receptor 4)
- Cd247 (CD247 antigen)
- Cd28 (CD28 antigen)
- Cdkn2a (cyclin dependent kinase inhibitor 2A)
- Chi3l1 (chitinase 3 like 1)
- Crlf2 (cytokine receptor-like factor 2)
- Csf1 (colony stimulating factor 1 (macrophage))
- Ctc1 (CTS telomere maintenance complex component 1)
- Cx3cr1 (C-X3-C motif chemokine receptor 1)
- Cxcl10 (C-X-C motif chemokine ligand 10)
- Eef1e1 (eukaryotic translation elongation factor 1 epsilon 1)
- Esr1 (estrogen receptor 1 (alpha))
- Ets1 (Ets proto-oncogene 1, transcription factor)
- Fam210b
- Flg (filaggrin)
- Foxn1 (forkhead box N1)
- Gba1 (glucosylceramidase beta 1)
- H2-Aa (histocompatibility 2, class II antigen A, alpha)
- Ibtk (inhibitor of Bruton agammaglobulinemia tyrosine kinase)
- Ifng (interferon gamma)
- Ifngr1 (interferon gamma receptor 1)
- Il13 (interleukin 13)
- Il2 (interleukin 2)
- Il4 (interleukin 4)
- Itfg2 (integrin alpha FG-GAP repeat containing 2)
- Klf13 (Kruppel-like transcription factor 13)
- Lig1 (ligase I, DNA, ATP-dependent)
- Mlf1 (myeloid leukemia factor 1)
- Mtor (mechanistic target of rapamycin kinase)
- Ncoa3 (nuclear receptor coactivator 3)
- Nfe2l2 (nuclear factor, erythroid derived 2, like 2)
- Nfkb2 (nuclear factor of kappa light polypeptide gene enhancer in B cells 2, p49/p100)
- Ntan1 (N-terminal Asn amidase)
- Oprm1 (opioid receptor, mu 1)
- Pkhd1 (polycystic kidney and hepatic disease 1)
- Polb (polymerase (DNA directed), beta)
- Pomc (pro-opiomelanocortin-alpha)
- Prdm1 (PR domain containing 1, with ZNF domain)
- Prkcq (protein kinase C, theta)
- Ptpn6 (protein tyrosine phosphatase, non-receptor type 6)
- Rcbtb2 (regulator of chromosome condensation (RCC1) and BTB (POZ) domain containing protein 2)
- Rnf128 (ring finger protein 128)
- Setd7 (SET domain containing (lysine methyltransferase) 7)
- Sigirr (single immunoglobulin and toll-interleukin 1 receptor (TIR) domain)
- Sirt6 (sirtuin 6)
- Slc40a1 (solute carrier family 40 (iron-regulated transporter), member 1)
- Steap3 (STEAP family member 3)
- Ticam1 (TIR domain containing adaptor molecule 1)
- Timd4 (T cell immunoglobulin and mucin domain containing 4)
- Tlr2 (toll-like receptor 2)
- Tlr7 (toll-like receptor 7)
- Tlx1 (T cell leukemia, homeobox 1)
- Tnfrsf9 (tumor necrosis factor receptor superfamily, member 9)
- Tnfsf14 (tumor necrosis factor (ligand) superfamily, member 14)
- Trp53 (transformation related protein 53)
- Tyk2 (tyrosine kinase 2)
- Usp4 (ubiquitin specific peptidase 4)
- Vdr (vitamin D (1,25-dihydroxyvitamin D3) receptor)
- Wt1 (WT1 transcription factor)
